Disease: cataract 9 multiple types
Species: Mus musculus
Database: Alliance of Genome Resources disease annotations
Description: A cataract that has material basis in autosomal recessive or autosomal dominant inheritance of heterozygous or homozygous mutation in the CRYAA gene, which encodes alpha-A-crystallin, on chromosome 21q22.
Identifier: DOID:0110266
Synonyms: Cataract 9, multiple types, with or without microcornea; CRYAA-related disorder; CTRCT9
Parent terms: is a autosomal dominant disease; is a autosomal recessive disease; is a cataract
Evidence codes: IEA electronic annotation; TAS traceable author statement

Associated genes (2):
- Cryaa (crystallin, alpha A): implicated, TAS (Cryaa<Aey7>) PMID:11687536; TAS (Cryaa<tm1Wawr>) PMID:9023351; TAS (Cryaa<tm1.1Ady>) PMID:18056999; 2 more | implicated via orthology, IEA based on CRYAA (Hsa)
- Pitx3 (paired-like homeodomain transcription factor 3): implicated via orthology, IEA based on PITX3 (Hsa)
